Set: Vaccinia virus secreted TNF-receptor-like protein (gene: A53R)
Species: Homo sapiens
Database: Enrichr library Virus-Host PPI P-HIPSTer 2020
Set type: human proteins that interact, or are predicted to interact, with a virus or viral protein
Resource: http://phipster.org/

Genes (36):
B2M, BTLA, CD40LG, CD70, CD8A, FASLG, FN1, GRB2, LILRB1, LILRB2, LTA, LTB, NFASC, SFN, SRC, STAT1, STAT3, TNF, TNFRSF10C, TNFRSF11A, TNFRSF1A, TNFRSF4, TNFSF10, TNFSF11, TNFSF14,
TNFSF15, TNFSF4, TRA, TTN, VCAM1, YWHAB, YWHAE, YWHAG, YWHAH, YWHAQ, YWHAZ
